GO term: hydrolase activity, acting on carbon-nitrogen (but not peptide) bonds, in cyclic amides
Species: Arabidopsis thaliana
Database: Gene Ontology annotations
Description: Catalysis of the hydrolysis of any non-peptide carbon-nitrogen bond in a cyclic amide.
Identifier: GO:0016812
Parent terms: is a hydrolase activity, acting on carbon-nitrogen (but not peptide) bonds
Child terms with annotated genes: allantoinase activity (1); dihydroorotase activity (1); dihydropyrimidinase activity (1); beta-lactamase activity (1); 5-oxoprolinase (ATP-hydrolyzing) activity (1); hydroxyisourate hydrolase activity (1)
Aspect: molecular function
Evidence codes: IEA electronic annotation

Genes annotated directly (3):
- PYR4 (pyrimidin 4): enables, IEA
- PYD2 (pyrimidine 2): enables, IEA
- ALN (allantoinase): enables, IEA

Further genes annotated to more specific terms (3):
- GLX2-1 (glyoxalase 2-1)
- OXP1 (oxoprolinase 1)
- TTL
